# ELK4 (ETS transcription factor ELK4)

Organism: Homo sapiens
Source: ChEA3 tissue library, adipose
Content: genes co-expressed with the factor in samples of this tissue

Co-expressed genes (300):
XRN1, ZNF292, LYST, AKAP11, PHC3, MDM4, PCM1, SCAF11, ZNF621, BLTP1, CLASP2, NSD3, ATF7IP, N4BP2L2, DICER1, MKLN1, POU2F1, ITSN2, MAML2, ZNF264, BDP1, MAP3K2, RIF1, USF3, VPS13C,
FRYL, TRIM33, BRWD3, KANSL1L, CAPS2, RABGAP1L, SLK, TRDMT1, CCDC66, GOLGA4, ZNF280D, CHD9, INO80D, ANKRD12, DDHD1, BRWD1, SMG1, AKAP9, BRAF, KDM7A, TASOR, NPAT, NR2C2, ZBTB44, LATS1,
ALPK1, UTRN, SETX, CRYBG3, PHF3, CEP162, ARHGEF12, DDX6, GOLGB1, CCDC186, AGO3, SENP6, B4GALNT2, LPP, CFLAR, BMPR2, KMT2C, ZBTB37, ZNF493, UBN2, PLEKHA5, ARID4A, DGKH, TRMT10B, ZNF431,
ZNF708, VPS13A, PIAS1, GPR155, ELF2, MLH3, ZNF655, BICRAL, ATG2B, PIKFYVE, ZDHHC21, SMAD2, MPV17L, ICE1, SLFN12L, SHPRH, ZNF107, HYCC2, ZNF736, RBMS3, ZNF507, ZNF141, TUT4, TET2, NIN,
BAZ2B, TMEM106B, ZNF207, ZEB2, SCAI, ZBTB10, ASH1L, NFIB, QSER1, MON2, CFAP69, ZNF780A, AFF1, GAB1, NIPBL, ATRX, SGK3, ZNF587, PIK3C3, SMARCA2, ZNF451, MIS18BP1, WNK1, ZNF704, SECISBP2,
MRTFB, BRD10, FAM117B, DIAPH2, FMO5, TPR, MED13L, MYCBP2, ANKRD36B, MYSM1, VCPIP1, HIPK3, AVL9, CEP135, BOD1L1, RELCH, CREBRF, NRDE2, SNTB2, RUFY2, SLC35A3, ZNF471, SOX5, NF1, UBR5,
FBXL4, ZNF429, HOOK3, NFAT5, SP1, FIGN, PREX2, PLCB1, ZNF721, NBPF19, CSPP1, GCSAML, TCF4, LRIG2, POLK, RSF1, HELZ, EFHC1, DNM3, ANGEL2, MCM9, CENPC, ZSCAN30, JMJD1C, ALMS1,
AHCTF1, CEP350, FGD4, SMAD4, ARHGAP21, CNTRL, ALG13, WDFY2, KAT6A, MED13, PKN2, ZNF347, ATXN7, USP34, ZNF780B, STARD9, KMT2A, SSBP2, ZNF33A, NFIA, CEP126, TRIP11, CHD6, ASXL2, KLF3,
USP45, MAK, PRDM5, ZC3H11A, DMD, PPIP5K2, PDS5B, CDC42BPA, KMT2E, SLFN5, BCL2, SLC30A4, AL354822.1, OGA, SYNJ1, TEAD1, NPIPB4, FCRL5, ZNF611, SASH1, ATAD2B, SPEF2, TOGARAM1, UBR3, THUMPD1,
KLHL24, FBXL20, SYNRG, ZNF441, KRIT1, RMND5A, ABCA6, USP31, HERC1, SYNE2, KDM5A, PIK3C2A, ABCA10, TACC1, EEA1, MED28, ZFP14, PCDH9, PBRM1, SEC24B, CLOCK, TIGD1, PUS7L, STRN, BTBD8,
DZIP3, ZNF800, SAMD8, TRAF6, TTC3, ASB4, BBIP1, TRAPPC3L, PELI2, CARF, RB1CC1, GALR1, CCSER1, LRP6, DHX36, ATM, ARHGAP5, RESF1, PDS5A, TBL1XR1, CTD-2245F17.3, KLRD1, MARCHF6, SPG11, TRPM7,
CD2AP, RUNX1T1, KDM3A, DGKE, CCDC30, ZFC3H1, CYP2R1, AC024560.3, ZMYM6, ERVW-1, SPAG9, PPP1R9A, ARPP19, CTDSPL2, EBF1, RP11-437B10.1, PFN1P2, ZNF791, EFCAB13, NCOA1, CWF19L2, TCEANC2, KANSL1, RICTOR, DENND11
